ST18 (ST18 C2H2C-type zinc finger transcription factor)
Homo sapiens, ChEA3 tissue library, cervix

Content: genes co-expressed with the factor in samples of this tissue

Co-expressed genes (300):
PDCD6IPP2, CD209, AC111200.2, SLC60A1, TMEM106A, GAPDHP72, LIPT1, PABIR3, SLC11A1, RP11-113I24.1, LYPD5, CALCRL, PKNOX1, PTPN2, RNFT1, RPLP0P2, CHST5, ZNF843, N4BP2L1, ANKRD44, MR1, FCN1, ZNF567, GTF2IRD2, SLC7A7,
PSTPIP1, RCSD1, GPR85, RP11-390M11.1, ABHD1, KCNG4, TBCCD1, SLC4A8, MRPL57, ZNF716, PDGFA, E2F3P2, RP11-58E21.1, RAB21, PRKCB, RUBCN, ZNF90, PCDHA5, TNFRSF9, SDS, RPL10P3, SLC24A4, AC073055.2, CLEC4E, GTF2H5,
DLEC1, RNF157, LAIR1, RP11-2I17.1, WDR17, CTB-134H23.3, ZNHIT1, PPM1K, ZNF826P, DEMA1, SAG, ZNF713, SENP2, LYZ, SNX22, TNFSF14, LRRC69, RP11-229P13.2, TMEM266, CD86, FAM221A, SPN, UPB1, XKR9, CD69,
HLA-DRA, ZSCAN5A, SPINK9, FPR3, RPL3P4, STAT4, SDC3, CPPED1, CTSS, RSPH3, CARD16, ZNF20, LY86, NPFFR1, LAMTOR5, CCNB3P1, DAND5, BCL2L14, AP006285.1, AP006285.2, ZNF253, GPR183, CFAP97D1, SENP7, COX16,
CCL22, USP9Y, RUNX3, SERPINB9, RNASE6, ZNF793, HAVCR2, ATP1A4, SP140L, CCDC27, RASGRP3, IAH1, TMEM130, HLA-DPB1, FCRL2, ZNF829, MS4A7, CYTH4, INIP, ZC3H12D, CLEC1A, DOCK8, RP11-333E13.4, FCGR2B, GIMAP2,
AL353898.1, SELENOK, BNIP3P37, TBXAS1, FAM74A4, TIPE3, ACP3, SINHCAFP3, TCF23, MAFF, DMC1, IDO2, FCGR3A, LILRA1, CD84, BCDIN3D, RPL21P11, CCRL2, LIMS1, SCARF1, AS3MT, PCDHGA8, KCNJ3, BCL2A1, PKIB,
MS4A4A, FGL2, RPL3P7, IGHVII-30-43, CD53, ZNF677, CALCOCO2, RALYL, HLA-DMA, IQGAP2, DCUN1D3, CD300E, DZANK1, EXOSC1, SAMSN1, SLAMF7, APOBEC3A, PRSS27, RP11-1016B18.1, MITD1, LPAR4, PTAFR, CD48, PLAUR, RPS18P13,
TNFSF13B, FCAR, COXFA4L3, CLEC4A, MS4A6A, CYP2B6, CLEC4D, DAPP1, Z97634.3, UTP11, SERF1A, PIK3AP1, ZNF527, IPO5P1, DOCK8-AS1, ATP6V0D2, CD58, LILRA3, RGS1, CD47, EREG, CCDC24, CLIC2, RPL36A-HNRNPH2, CYP1A2,
AC017079.4, C1orf162, LY96, IL1B, ZNF726, NEUROD2, ZDHHC24, CLEC3A, ASGR2, ADAM28, MYO1F, HAMP, ZBTB8B, CCL5, LCP1, EVI2A, GPR157, TSLIG1, APOBEC3G, CTC-539A10.7, FAM177A1, PLA2G7, CLEC12A, TFEC, RP11-809N15.3,
CDKAL1, CASP1, SLC16A10, ATG10, NLRP3, SERPINA1, PLEK, GPR132, LPXN, IL7R, SH2D3A, WNT3, SLC9A4, ENTPD1, AC090498.1, ARHGAP25, AARD, AC009967.3, ADA2, FCER1G, COMMD6, CYRIA, LILRB2, GVINP1, NCF2,
PCDH11X, GPR84, RPL34, BMPR1B, TRAPPC4, CACNG2, ZSWIM7, AC016708.2, TMEM71, ITIH5, GIMAP4, HLA-DRB1, COMMD10, CYTIP, LRRC57, APOBEC3D, DNAJC15, EAF2, DIRAS2, BIRC3, MDS2, VSNL1, ZDHHC8BP, NWD1, TLR8,
PDCL3, RP11-691N7.6, CYP20A1, TLR1, MRPS33, NFKBID, SS18L2, ITGAX, PCDHA9, CLEC7A, RHOH, CD226, PTPRC, TMSB4XP4, AIF1, RP11-706O15.8, RGS2, KMO, IGSF6, CFP, TSLIG3C, SVOP, PNPLA8, TNFAIP8, RP11-791G16.2
